# linear elements present in decreased numbers

Organism: Schizosaccharomyces pombe
Source: PomBase single-locus phenotype annotations

A physical cellular phenotype in which cells contain fewer linear elements than normal.

Genes whose perturbation gives this phenotype (1):
- rec11 (meiotic cohesin complex STAG protein Rec11): rec11-10A (amino_acid_mutation, Not assayed or wild type, microscopy) PMID:25993311

Further genes annotated to more specific terms (3):
rec8, rep1, rec10

Identifier: FYPO:0005986
Synonyms: fewer linear elements present; linear elements present in reduced numbers; reduced number of linear elements
Parent terms: is a abnormal subcellular component
Child terms with annotated genes: linear elements absent from cell (3)
